Organism: Homo sapiens
Source: Harmonizome dataset HMDB Metabolites of Enzymes
Set type: metabolite
Association: protein-metabolite associations by manual literature curation
Measurement: association by literature curation

Genes (101):
- AASDH (aminoadipate-semialdehyde dehydrogenase)
- ACAA1 (acetyl-CoA acyltransferase 1)
- ACAA2 (acetyl-CoA acyltransferase 2)
- ACAD10 (acyl-CoA dehydrogenase family member 10)
- ACAD11 (acyl-CoA dehydrogenase family member 11)
- ACAD8 (acyl-CoA dehydrogenase family member 8)
- ACAD9 (acyl-CoA dehydrogenase family member 9)
- ACADL (acyl-CoA dehydrogenase long chain)
- ACADM (acyl-CoA dehydrogenase medium chain)
- ACADS (acyl-CoA dehydrogenase short chain)
- ACADSB (acyl-CoA dehydrogenase short/branched chain)
- ACADVL (acyl-CoA dehydrogenase very long chain)
- ACBD3 (acyl-CoA binding domain containing 3)
- ACBD4 (acyl-CoA binding domain containing 4)
- ACBD5 (acyl-CoA binding domain containing 5)
- ACBD6 (acyl-CoA binding domain containing 6)
- ACBD7 (acyl-CoA binding domain containing 7)
- ACOT1 (acyl-CoA thioesterase 1)
- ACOT11 (acyl-CoA thioesterase 11)
- ACOT2 (acyl-CoA thioesterase 2)
- ACOT4 (acyl-CoA thioesterase 4)
- ACOT7 (acyl-CoA thioesterase 7)
- ACOT8 (acyl-CoA thioesterase 8)
- ACOT9 (acyl-CoA thioesterase 9)
- ACOX1 (acyl-CoA oxidase 1)
- ACOX2 (acyl-CoA oxidase 2)
- ACOX3 (acyl-CoA oxidase 3, pristanoyl)
- ACOXL (acyl-CoA oxidase like)
- ACSBG1 (acyl-CoA synthetase bubblegum family member 1)
- ACSBG2 (acyl-CoA synthetase bubblegum family member 2)
- ACSF2 (acyl-CoA synthetase family member 2)
- ACSF3 (acyl-CoA synthetase family member 3)
- ACSL1 (acyl-CoA synthetase long chain family member 1)
- ACSL3 (acyl-CoA synthetase long chain family member 3)
- ACSL4 (acyl-CoA synthetase long chain family member 4)
- ACSL5 (acyl-CoA synthetase long chain family member 5)
- ACSL6 (acyl-CoA synthetase long chain family member 6)
- ACSM1 (acyl-CoA synthetase medium chain family member 1)
- ACSM2A (acyl-CoA synthetase medium chain family member 2A)
- ACSM2B (acyl-CoA synthetase medium chain family member 2B)
- ACSM3 (acyl-CoA synthetase medium chain family member 3)
- ACSM4 (acyl-CoA synthetase medium chain family member 4)
- ACSM5 (acyl-CoA synthetase medium chain family member 5)
- ACSM6 (acyl-CoA synthetase medium chain family member 6)
- AGPAT1 (1-acylglycerol-3-phosphate O-acyltransferase 1)
- AGPAT2 (1-acylglycerol-3-phosphate O-acyltransferase 2)
- AGPAT3 (1-acylglycerol-3-phosphate O-acyltransferase 3)
- AGPAT4 (1-acylglycerol-3-phosphate O-acyltransferase 4)
- AGPAT5 (1-acylglycerol-3-phosphate O-acyltransferase 5)
- ALDH6A1 (aldehyde dehydrogenase 6 family member A1)
- AWAT1 (acyl-CoA wax alcohol acyltransferase 1)
- AWAT2 (acyl-CoA wax alcohol acyltransferase 2)
- BAAT (bile acid-CoA:amino acid N-acyltransferase)
- BCKDHA (branched chain keto acid dehydrogenase E1 subunit alpha)
- BCKDHB (branched chain keto acid dehydrogenase E1 subunit beta)
- BRD1 (bromodomain containing 1)
- DBI (diazepam binding inhibitor, acyl-CoA binding protein)
- DBT (dihydrolipoamide branched chain transacylase E2)
- DGAT1 (diacylglycerol O-acyltransferase 1)
- DGAT2 (diacylglycerol O-acyltransferase 2)
- DGAT2L6 (diacylglycerol O-acyltransferase 2 like 6)
- ECI2 (enoyl-CoA delta isomerase 2)
- FABP2 (fatty acid binding protein 2)
- FABP3 (fatty acid binding protein 3)
- FAR1 (fatty acyl-CoA reductase 1)
- FAR2 (fatty acyl-CoA reductase 2)
- GCDH (glutaryl-CoA dehydrogenase)
- GLYAT (glycine-N-acyltransferase)
- GLYATL1 (glycine-N-acyltransferase like 1)
- GLYATL2 (glycine-N-acyltransferase like 2)
- GNPAT (glyceronephosphate O-acyltransferase)
- GPAM (glycerol-3-phosphate acyltransferase, mitochondrial)
- GPAT2 (glycerol-3-phosphate acyltransferase 2, mitochondrial)
- GPAT3 (glycerol-3-phosphate acyltransferase 3)
- GPAT4 (glycerol-3-phosphate acyltransferase 4)
- HADHA (hydroxyacyl-CoA dehydrogenase trifunctional multienzyme complex subunit alpha)
- HADHB (hydroxyacyl-CoA dehydrogenase trifunctional multienzyme complex subunit beta)
- IVD (isovaleryl-CoA dehydrogenase)
- LCLAT1 (lysocardiolipin acyltransferase 1)
- LIPC (lipase C, hepatic type)
- LPCAT1 (lysophosphatidylcholine acyltransferase 1)
- LPCAT3 (lysophosphatidylcholine acyltransferase 3)
- LPCAT4 (lysophosphatidylcholine acyltransferase 4)
- MECR (mitochondrial trans-2-enoyl-CoA reductase)
- MOGAT1 (monoacylglycerol O-acyltransferase 1)
- MOGAT2 (monoacylglycerol O-acyltransferase 2)
- MOGAT3 (monoacylglycerol O-acyltransferase 3)
- NUDT7 (nudix hydrolase 7)
- PECR (peroxisomal trans-2-enoyl-CoA reductase)
- PPARA (peroxisome proliferator activated receptor alpha)
- PPARD (peroxisome proliferator activated receptor delta)
- PPARG (peroxisome proliferator activated receptor gamma)
- SCD (stearoyl-CoA desaturase)
- SLC27A1 (solute carrier family 27 member 1)
- SLC27A2 (solute carrier family 27 member 2)
- SLC27A3 (solute carrier family 27 member 3)
- SLC27A4 (solute carrier family 27 member 4)
- SLC27A5 (solute carrier family 27 member 5)
- SOAT1 (sterol O-acyltransferase 1)
- SOAT2 (sterol O-acyltransferase 2)
- TRMO (tRNA methyltransferase O)

Gene set: trans-Octadec-2-enoyl-CoA
Link: http://www.hmdb.ca/metabolites/HMDB06529
